# Johanson-Blizzard syndrome

Organism: Homo sapiens
Source: Alliance of Genome Resources disease annotations
Evidence codes: IAGP association of genotype and phenotype; IEA electronic annotation

A syndrome that involves abnormal development of the pancreas, nose and scalp, with mental retardation, hearing loss and growth failure. It is inherited in an autosomal recessive manner.

Associated genes (1):
- UBR1 (ubiquitin protein ligase E3 component n-recognin 1): implicated via orthology, IEA based on Ubr1 (Mmu) | implicated, IAGP; IAGP PMID:19006206; IAGP PMID:21711208

Identifier: DOID:14694
Synonyms: ectodermal dysplasia-exocrine pancreatic insufficiency; JBS; malabsorption-ectodermal dysplasia-nasal alar hypoplasia; nasal alar hypoplasia, hypothyroidism, pancreatic achylia, and congenital deafness; nasal alar hypoplasia, hypothyroidism, pancreatic achylia, congenital deafness
Parent terms: is a autosomal recessive disease; is a sensorineural hearing loss; is a imperforate anus; is a intellectual disability; is a exocrine pancreatic insufficiency; is a hypothyroidism; is a ectodermal dysplasia; is a syndrome; is a Growth Disorders
